GO0031490 chromatin dna binding
Mus musculus, miEAA, miRWalk GO mature

microRNAs (24):
- mmu-miR-124-3p
- mmu-miR-30e-5p
- mmu-miR-34a-5p
- mmu-miR-324-3p
- mmu-miR-140-5p
- mmu-miR-17-5p
- mmu-miR-136-5p
- mmu-miR-7b-5p
- mmu-miR-696
- mmu-miR-9-5p
- mmu-miR-26a-5p
- mmu-miR-1a-3p
- mmu-miR-149-5p
- mmu-miR-362-5p
- mmu-mir-132
- mmu-miR-190a-5p
- mmu-miR-24-3p
- mmu-miR-23b-3p
- mmu-miR-133a-3p
- mmu-miR-132-3p
- mmu-miR-146a-5p
- mmu-miR-27b-3p
- mmu-miR-340-5p
- mmu-miR-223-3p
